Set: Heart-L2-NK
Species: Homo sapiens
Database: Enrichr library Azimuth 2023
Set type: marker genes of a cell type
Resource: https://azimuth.hubmapconsortium.org/

Genes (9):
- CCL5 (C-C motif chemokine ligand 5)
- PRF1 (perforin 1)
- PARP8 (poly(ADP-ribose) polymerase family member 8)
- CD247 (CD247 molecule)
- CCL4 (C-C motif chemokine ligand 4)
- AOAH (acyloxyacyl hydrolase)
- KLRD1 (killer cell lectin like receptor D1)
- TXK (TXK tyrosine kinase)
- NKG7 (natural killer cell granule protein 7)
